# MP:0003964 abnormal noradrenaline level

Organism: Mus musculus
Source: Enrichr library MGI Mammalian Phenotype 2017
Set type: genes associated with a phenotype

Genes (30):
- Rora (RAR-related orphan receptor alpha)
- Mecp2 (methyl CpG binding protein 2)
- Chga (chromogranin A)
- Prkn (parkin RBR E3 ubiquitin protein ligase)
- Gnas (GNAS complex locus)
- Tacr1 (tachykinin receptor 1)
- Kcnj6 (potassium inwardly-rectifying channel, subfamily J, member 6)
- Spr (sepiapterin reductase)
- Erbb3 (erb-b2 receptor tyrosine kinase 3)
- Slc18a2 (solute carrier family 18 (vesicular monoamine), member 2)
- Taar1 (trace amine-associated receptor 1)
- Agrp (agouti related neuropeptide)
- Agtr2 (angiotensin II receptor, type 2)
- Ubr3 (ubiquitin protein ligase E3 component n-recognin 3)
- Stat6 (signal transducer and activator of transcription 6)
- Pts (6-pyruvoyl-tetrahydropterin synthase)
- Ntf3 (neurotrophin 3)
- Th (tyrosine hydroxylase)
- Adipoq (adiponectin, C1Q and collagen domain containing)
- Maoa (monoamine oxidase A)
- Ffar3 (free fatty acid receptor 3)
- Slc6a2 (solute carrier family 6 (neurotransmitter transporter, noradrenalin), member 2)
- Atp7a (ATPase, copper transporting, alpha polypeptide)
- Nr3c1 (nuclear receptor subfamily 3, group C, member 1)
- Pnmt (phenylethanolamine-N-methyltransferase)
- Cacna1a (calcium channel, voltage-dependent, P/Q type, alpha 1A subunit)
- Slitrk1 (SLIT and NTRK-like family, member 1)
- Cyp11a1 (cytochrome P450, family 11, subfamily a, polypeptide 1)
- Ddc (dopa decarboxylase)
- Nr4a2 (nuclear receptor subfamily 4, group A, member 2)
